Organism: Homo sapiens
Source: miEAA, NPInter mature

microRNAs (17):
- hsa-miR-516b-3p
- hsa-miR-1914-3p
- hsa-miR-942-5p
- hsa-miR-3126-3p
- hsa-miR-378a-3p
- hsa-miR-449b-3p
- hsa-miR-194-3p
- hsa-miR-422a
- hsa-miR-452-3p
- hsa-miR-31-5p
- hsa-miR-449a
- hsa-miR-3156-5p
- hsa-miR-378b
- hsa-miR-760
- hsa-miR-378c
- hsa-miR-516a-3p
- hsa-miR-3065-3p

microRNA set: KIAA1737
